Organism: Rattus norvegicus
Source: Gene Ontology annotations
Aspect: molecular function
Evidence codes: IBA biological aspect of ancestor; IDA direct assay; IEA electronic annotation; ISO sequence orthology

Genes annotated directly (2):
- Slc16a1 (solute carrier family 16 member 1): enables, IDA PMID:9639576; IBA; IEA; ISO
- Slc16a3 (solute carrier family 16 member 3): enables, IDA PMID:10926847; IBA; IEA; ISO

GO term: lactate:proton symporter activity
Enables the transfer of a solute or solutes from one side of a membrane to the other according to the reaction: lactate (out) + H+ (out) = lactate (in) + H+ (in).
Identifier: GO:0015650
Synonyms: lactate:hydrogen porter activity; lactate:hydrogen symporter activity; lactate:proton porter activity
Parent terms: is a lactate transmembrane transporter activity; is a solute:proton symporter activity; is a secondary active monocarboxylate transmembrane transporter activity
